GO term: cardiac muscle cell contraction
Species: Bos taurus
Database: Gene Ontology annotations
Description: The actin filament-based process in which cytoplasmic actin filaments slide past one another resulting in contraction of a cardiac muscle cell.
Identifier: GO:0086003
Parent terms: is a actin-mediated cell contraction; part of cardiac muscle contraction
Child terms with annotated genes: cardiac muscle cell action potential involved in contraction (16)
Aspect: biological process
Evidence codes: IEA electronic annotation

Genes annotated directly (2):
- GSN (gelsolin): involved in, IEA
- PIK3CA (phosphatidylinositol-4,5-bisphosphate 3-kinase catalytic subunit alpha): involved in, IEA

Further genes annotated to more specific terms (16):
- CACNA2D1 (calcium voltage-gated channel auxiliary subunit alpha2delta 1)
- KCNQ1 (potassium voltage-gated channel subfamily Q member 1)
- SCN5A (sodium voltage-gated channel alpha subunit 5)
- SCN2B (sodium voltage-gated channel beta subunit 2)
- RYR2 (ryanodine receptor 2)
- SCN1B (sodium voltage-gated channel beta subunit 1)
- SCN3B (sodium voltage-gated channel beta subunit 3)
- ANK2 (ankyrin 2)
- SNTA1 (syntrophin alpha 1)
- KCNJ5 (potassium inwardly rectifying channel subfamily J member 5)
- SCN11A (sodium voltage-gated channel alpha subunit 11)
- KCNJ2 (potassium inwardly rectifying channel subfamily J member 2)
- SCN4B (sodium voltage-gated channel beta subunit 4)
- SCN1A (sodium voltage-gated channel alpha subunit 1)
- KCNA5 (potassium voltage-gated channel subfamily A member 5)
- KCNH2 (potassium voltage-gated channel subfamily H member 2)
